IRE1-RACK1-PP2A complex
Mus musculus, miEAA, miRPathDB GO Cellular component mature

microRNAs (2):
mmu-miR-33-5p, mmu-miR-450b-5p
